Organism: Homo sapiens
Source: Enrichr library Rare Diseases GeneRIF ARCHS4 Predictions
Set type: genes associated with a disease
Resource: https://www.ncbi.nlm.nih.gov/gene/about-generif

Genes (200):
ABAT, ADGRL1, ADGRL2, AGAP1, APBB1, APC2, APLP1, ATAT1, ATCAY, AUTS2, B4GALNT4, BCL9, BEX1, BOD1, BRSK2, C14orf132, C2CD4C, CACHD1, CACNG7, CADM1, CADM4, CAMKV, CARHSP1, CBX1, CD24,
CDH4, CECR2, CELF3, CELF5, CELSR3, CLIP3, CNIH2, CNTFR, CRMP1, CTNNA2, CTNND2, CTXN1, CYP11A1, CYP17A1, CYP21A2, DBN1, DBNDD1, DCLK1, DCLK2, DNER, DPYSL3, DPYSL4, DPYSL5, DRAXIN, DTX3,
EFS, ELAVL3, ENAH, ENO2, EPB41L1, FAM171A2, FAM220A, FAM222B, FBN3, FEZ1, FGF19, FIMP1, FNBP1L, FRAS1, FXYD6, FZD3, FZD7, GABRB3, GDAP1L1, GDI1, GPC2, GSTA4, GYG2, H3-3A, HMGCR,
HSDL1, IGDCC3, IGF2BP1, IGF2BP2, IGLON5, INA, INPP5F, ITSN1, JAKMIP2, JPT1, KDM5B, KIF1A, KIF1B, KIF3A, KIF3C, KIF5C, KLC1, KLHL23, KLHL7, LIN28A, LIN28B, LINGO1, LRRN1, MACROH2A2, MAGED1,
MAGED4, MAGED4B, MAGI1, MAP1B, MAP2, MAP6, MARCKSL1, MEIS3, MEX3A, MLLT11, MPP2, MSANTD3-TMEFF1, MYH10, NACAD, NCAM1, NEDD4L, NGRN, NINL, NIPSNAP1, NKAIN1, NKAIN4, NLGN2, NLGN3, NLGN4X, NOS1AP,
NOVA1, NRCAM, NREP, NSG1, NYAP1, OAZ2, OBSL1, OLFM2, OTX2, PAK3, PCBP4, PCDHB2, PCGF2, PEG10, PEG3, PFN2, PHF21B, PNMA1, PNMA8A, PODXL2, PRR36, PTPN5, PTPRS, RCN2, RCOR2,
REEP2, RND2, ROBO1, RP11-382A20.3, RTN1, RUFY3, SALL2, SBK1, SDC3, SEMA6A, SEPTIN3, SEZ6L2, SLC22A17, SMARCA1, SNRPN, SOX12, SSBP3, ST8SIA2, STAR, STMN3, STMN4, STOX2, SYT11, TAFA5, TAGLN3,
TBC1D16, TCAF1, TCF7L1, TENM3, TET1, TMEM198, TRIM24, TRIM71, TUBA1A, TUBB2A, TUBB2B, TUSC3, UBE2E3, UCHL1, USP11, VANGL2, VRTN, WASF3, WEE2, YWHAE, ZFTA, ZIC5, ZNF423, ZNF462, ZNF618

Gene set: Hypogonadism isolated hypogonadotropic
